Organism: Homo sapiens
Source: Enrichr library GO Biological Process 2026
Set type: genes annotated to a Gene Ontology biological process
Resource: http://www.geneontology.org/

Genes (20):
IL6, RUNX1, SUCO, F2, IL6R, SERPINF2, TGFB3, SCX, BMP4, F2R, RGCC, WNT4, TGFB1, CIITA, PRDX5, VIM, AMELX, EMILIN1, LARP6, CREB3L1

Set: Regulation of Collagen Biosynthetic Process (GO:0032965)
